Organism: Homo sapiens
Source: miEAA, NPInter mature

microRNAs (6):
hsa-miR-548a-5p, hsa-miR-548h-5p, hsa-miR-513b-5p, hsa-miR-548n, hsa-miR-548i, hsa-miR-125b-2-3p

microRNA set: AVPR1A
